medullary thymic epithelial cell type 2, thymus
Homo sapiens, Human Reference Atlas ASCT+B tables

Located in: thymus epithelium
Organ: thymus
References: https://doi.org/10.1126/science.aay3224; https://doi.org/10.1038/s41467-021-21346-6; Pearse G. Normal structure, function and histology of the thymus. Toxicol Pathol. 2006;34(5):504-14. doi: 10.1080/01926230600865549. PMID: 17067941.; https://doi.org/10.1080/01926230600865549; https://doi.org/10.3791/50951

Gene markers (10):
CALML3, CCL19, CSTA, FGF17, HLA-DQA1, KRT17, NTHL1, SNCG, TYW3, VIM

Protein markers (5):
AIRE+, CD45-, CDR2-, EpCAM(hi), KRT5+
